Gene set: Ill-defined descriptions and complications of heart disease
Species: Homo sapiens
Database: Enrichr library PheWeb 2019
Set type: genes mapped to variants associated with a trait
Resource: http://pheweb.sph.umich.edu/

Genes (22):
- MAML2 (mastermind like transcriptional coactivator 2)
- GSTCD (glutathione S-transferase C-terminal domain containing)
- DSC3 (desmocollin 3)
- CSNK1A1 (casein kinase 1 alpha 1)
- CHRM3 (cholinergic receptor muscarinic 3)
- MALRD1 (MAM and LDL receptor class A domain containing 1)
- BLK (BLK proto-oncogene, Src family tyrosine kinase)
- PALS2 (protein associated with LIN7 2, MAGUK p55 family member)
- COG2 (component of oligomeric golgi complex 2)
- ZNF770 (zinc finger protein 770)
- OR5AC2 (olfactory receptor family 5 subfamily AC member 2)
- INTS12 (integrator complex subunit 12)
- EPHA7 (EPH receptor A7)
- CD96 (CD96 molecule)
- RIOX2 (ribosomal oxygenase 2)
- DPH6 (diphthamine biosynthesis 6)
- EIPR1 (EARP complex and GARP complex interacting protein 1)
- FAM167A (family with sequence similarity 167 member A)
- RBM25 (RNA binding motif protein 25)
- EBF3 (EBF transcription factor 3)
- CDH10 (cadherin 10)
- NR1H4 (nuclear receptor subfamily 1 group H member 4)
